GO Cellular Component AutoRIF
Organism: Caenorhabditis elegans
Source: WormEnrichr
Each entry lists genes linked to the term through PubMed papers that mention both.

DNA-directed RNA polymerase III complex (GO:0005666): rrf-3, npp-3, npp-13, snpc-4, prde-1, imb-1
MLL3/4 complex (GO:0044666): hsf-1, nob-1, nhr-67, eor-1, let-70, set-16
RNA polymerase II transcription repressor complex (GO:0090571): ser-2, hmg-1.2, ruvb-2, ser-5, pha-4, pie-1, rgr-1, set-6
U4 snRNP (GO:0005687): egl-1, sart-3, uaf-1, usip-1, sfa-1, wdr-48, teg-1
U6 snRNP (GO:0005688): egl-1, sart-3, uaf-1, usip-1, sfa-1, wdr-48, teg-1
alpha DNA polymerase:primase complex (GO:0005658): pri-2, pie-1, pri-1, div-1, skn-1
core mediator complex (GO:0070847): mdt-28, dpy-22, mdt-6, mdt-30
large ribosomal subunit (GO:0015934): eef-1A.2, daf-16, pab-1, daf-2, mrpl-36, COX1, CYTB, rpl-11.1
mitochondrial intermembrane space (GO:0005758): moma-1, chch-3, cps-6, immt-1, slcr-46.3
nuclear exosome (RNase complex) (GO:0000176): pek-1, disl-2, smg-6, smg-4, exos-3, atf-6, smg-1
nucleoplasm part (GO:0044451): zyg-12, sun-1, unc-84, fan-1, rad-51
perinuclear endoplasmic reticulum (GO:0097038): drp-1, dyn-1, C25G6.3, lin-12, sel-12
peroxisomal membrane (GO:0005778): prx-5, daf-16, daf-2, daf-22, daf-7, F46C5.9, nhx-2, pept-1
transcriptionally active chromatin (GO:0035327): tank-1, hrde-1, chd-3, snf-2, him-4, set-32, let-418, set-25
vesicle coat (GO:0030120): unc-11, ykt-6, chc-1, ehs-1, maa-1
